# RUTAECARPINE

Organism: Homo sapiens
Source: Probes & Drugs

Targets (28):
- ALDH1A1 (aldehyde dehydrogenase 1 family member A1): biochemical pActivity 4.5
- AMPC: biochemical pActivity 5.2
- BLM (BLM RecQ like helicase): biochemical pActivity 4.7
- CHRM1 (cholinergic receptor muscarinic 1): biochemical pActivity 4.75
- CYP1A1 (cytochrome P450 family 1 subfamily A member 1): biochemical pActivity 6.58
- CYP1A2 (cytochrome P450 family 1 subfamily A member 2): biochemical pActivity 7.08
- CYP1B1 (cytochrome P450 family 1 subfamily B member 1): biochemical pActivity 7.26
- CYP3A4 (cytochrome P450 family 3 subfamily A member 4): biochemical pActivity 5.4
- HDAC6 (histone deacetylase 6): biochemical pActivity 6.14
- HIF1A (hypoxia inducible factor 1 subunit alpha): biochemical pActivity 4.8
- HSD17B10 (hydroxysteroid 17-beta dehydrogenase 10): biochemical pActivity 4.6
- KDM4E (lysine demethylase 4E): biochemical pActivity 4.55
- LMNA (lamin A/C): biochemical pActivity 6.15
- MTOR (mechanistic target of rapamycin kinase): cellular pActivity 4.73
- NPC1 (NPC intracellular cholesterol transporter 1): biochemical pActivity 5.4
- PDE5A (phosphodiesterase 5A): biochemical pActivity 5.91
- PKM (pyruvate kinase M1/2): biochemical pActivity 5.5
- PMP22 (peripheral myelin protein 22): biochemical pActivity 4.12
- POLB (DNA polymerase beta): biochemical pActivity 4.35
- PTGS1 (prostaglandin-endoperoxide synthase 1): biochemical pActivity 5.06; cellular pActivity 5.06
- PTGS2 (prostaglandin-endoperoxide synthase 2): biochemical pActivity 6.52; cellular pActivity 6.55
- RAB9A (RAB9A, member RAS oncogene family): biochemical pActivity 5.64
- RORC (RAR related orphan receptor C): biochemical pActivity 4.68
- SMN1 (survival of motor neuron 1, telomeric): biochemical pActivity 5.1
- THPO (thrombopoietin): biochemical pActivity 6.5
- TP53 (tumor protein p53): biochemical pActivity 4.9
- TRPV1 (transient receptor potential cation channel subfamily V member 1): cellular pActivity 5.69
- TSHR (thyroid stimulating hormone receptor): biochemical pActivity 4.9
